intraciliary transport involved in cilium assembly
Danio rerio, Gene Ontology annotations

The bidirectional movement of large protein complexes along microtubules within a cilium that contributes to cilium assembly.

Identifier: GO:0035735
Parent terms: is a intraciliary transport; part of cilium assembly
Aspect: biological process
Evidence codes: IBA biological aspect of ancestor; IEA electronic annotation

Genes annotated directly (3):
- cep131 (centrosomal protein 131): involved in, IEA; IBA
- dync2li1 (dynein, cytoplasmic 2, light intermediate chain 1): involved in, IEA; IBA
- ift56 (intraflagellar transport 56): involved in, IBA
